HEPG2
Homo sapiens, Harmonizome dataset CCLE Cell Line Gene CNV Profiles

Human hepatocellular carcinoma, established from the tumor tissue of a 15-year-old argentine boy with hepatocellular carcinoma in 1975. (BRENDA Tissue and Enzyme Source Ontology, BTO_0000599)

Set type: cell line
Association: gene-cell line associations by copy number variation of gene across cell lines
Measurement: copy number variation by microarray

High copy number (368):
MCTP1, DPP10, AP1G2, JPH4, DHRS2, MIR3680-2, MIR3680-1, GRM1, ESRRG, DHRS4-AS1, NEDD8, TGM1, IPO4, TSSK4, NEDD8-MDP1, MDP1, REC8, IRF9, TINF2, GMPR2, CHMP4A, TM9SF1, RNF31, PCK2, PSME2,
PSME1, FITM1, EMC9, DCAF11, DHRS4L1, CPNE6, NRL, CARMIL3, DHRS4L2, DCDC2, RMDN2, CEBPE, C14orf119, MIR208B, ZFHX2, THTPA, NGDN, DAD1, TNXB, OXA1L, ABHD4, AJUBA, PRMT5, RBM23, C14orf93,
HAUS4, MIR4707, PSMB11, CDH24, REM2, PSMB5, ACIN1, MMP14, LRP10, MRPL52, DHRS4, DHRS1, RABGGTA, NOP9, LTB4R, LTB4R2, CIDEB, ADCY4, NYNRIN, RIPK3, KHNYN, SDR39U1, NFATC4, CBLN3, CMA1,
GZMH, CTSG, BOK, SLC7A8, HOMEZ, PPP1R3E, BCL2L2, PABPN1, BCL2L2-PABPN1, MIR208A, SLC7A7, SLC22A17, EFS, IL25, CMTM5, MYH6, GZMB, MYH7, MYO18B, WDR35, SESTD1, STXBP6, SLIT2, BCAS1, OGN,
NPIPB3, LOC100190986, SMG1P3, SLC7A5P2, MACROD2, CARHSP1, GRIN2A, LINC00645, NOVA1, MIR4307, LYRM1, PLEKHG1, HAPSTR1, TMEM186, PMM2, LRFN5, THUMPD1, CHP2, ERN2, PLK1, DCTN5, UBFD1, NDUFAB1, PALB2, EARS2,
GGA2, COG7, FOXG1, PNN, TRAPPC6B, SEC23A, LOC100288846, GEMIN2, MIA2, FBXO33, NIPA1, LINC01551, NTAN1, EGLN3, MIR5586, UMOD, GP2, ABAT, PDILT, IGSF6, METTL9, COCH, LOC100506071, G2E3, SCFD1,
EMP2, USP31, SCNN1B, HS3ST2, RRN3, ATF7IP2, LINC00639, CRYM, ANKS4B, ABCA15P, ZP2, LDAF1, DNAH3, DCUN1D3, LOC81691, SLC25A21-AS1, TMEM114, METTL22, MIR624, AP4S1, STRN3, HECTD1, TEKT5, GPR33, MIR4718,
ERI2, ACSM3, NAGPA-AS1, DTD2, SCNN1G, SNX29P1, MIR3180-4, MIR4503, CLEC14A, SSTR1, SPTSSA, MIR365A, MIR193B, MRTFB, ERCC4, RSL1D1, GSPT1, PRKD1, ARL6IP1, LITAF, ACSM5, RPS15A, USP7, UQCRC2, PDZD9,
NUBP1, TVP23A, CDR2, NAGPA, EEF2KMT, ALG1, C16orf89, HEATR5A, DISC1, XYLT1, KRT33B, KRT33A, GPR139, TSNAX-DISC1, TNFRSF17, PARN, OTOA, EAPP, SMG1, PRM1, TNP2, PRM3, PRM2, ACSM1, SNN,
FOXA1, DEXI, CIITA, SHISA9, ACSM2A, RMI2, SEC14L5, MOSMO, VWA3A, EEF2K, PPL, CPPED1, ARHGAP5-AS1, TXNDC11, FAM66A, GDE1, TMC5, CFL2, IGBP1P1, BAZ1A, MIPOL1, KNOP1, CCP110, VPS35L, PAX9,
PLA2G10, BFAR, ACSM2B, GPRC5B, SNX6, SOCS1, CLEC16A, RRN3P1, BOK-AS1, FAM157A, AKAP6, ARHGAP5, TMC7, COQ7, NUBPL, CLEC19A, ITPRIPL2, MIR484, ABCC1, NDE1, CENPP, NKX2-1, NKX2-8, INSM2, BRMS1L,
NFKBIA, PTCSC3, RALGAPA1, PSMA6, SYT17, PPP2R3C, PRORP, FAM177A1, IQCK, BCAR4, ZC3H7A, MARF1, SFTA3, MBIP, NUTM2A, NPAS3, CEP20, MPV17L, SRP54, TEC, POLR3E, ABCC6P2, BMERB1, SNX29, SORD,
ABCC6, NOMO2, PABPC1P2, SLC25A21, NOMO1, MYH11, ACVR2A, ORC4, PDXDC1, ABCC6P1, RRN3P3, NPIPB5, SMG1P1, SFMBT1, OTOAP1, PKD1P1, NOX5, LYPD6, PTH2R, PTPRT, SIGLEC14, TRIM49, ARL5A, ZEB2-AS1, MMADHC,
EXD3, ARHGAP15, CACNB4, KYNU, RND3, STAM2, MAP2, UNC80, TEX41, PIKFYVE, KIF5C, EPC2, LYPD6B, CPS1-IT1, PRPF40A, MYL1, RPE, ACADL, KANSL1L, LANCL1, RIF1, TNFAIP6, MIR4773-2, MIR4773-1, NEB,
IDH1-AS1, IDH1, PDCD1, RTP5, NMI, RBM43, CPS1, ZEB2, MIR4775, PLEKHM3, CCNYL1, FZD5, CRYGD, CRYGB, CRYGC, CRYGA, LOC100507443, MIR5702

Low copy number (41):
PIK3R3, DPYD-AS1, USP18, PADI3, OR4F5, SHANK2, NALCN, FOXN3, MIR5009, DCHS2, MORN1, NINJ2, PRDM2, NPY5R, NPY1R, CBLB, SRGAP2B, CCNE1, AFG2A, FAM138A, CATSPER2, PRIMPOL, MID1, PLA2G12A, CASP6,
SCAP, STRC, SEMA6D, CKMT1A, MCUB, DPYD, LOC100631378, CNTNAP5, DNAJC24, PFN1P2, LOC653513, NBPF9, LOC340357, PDE4D, CACNA1C, LINC00221
